Organism: Mus musculus
Source: miEAA, miRPathDB GO Biological process mature

microRNAs (5):
mmu-miR-3074-2-3p, mmu-miR-5110, mmu-miR-1936, mmu-miR-697, mmu-miR-151-5p

microRNA set: hypoxia-inducible factor-1alpha signaling pathway
